Organism: Homo sapiens
Source: GenCC gene-disease validity submissions

Genes (1):
- FKTN (fukutin): definitive (autosomal recessive, ClinGen) PMID:9690476 PMID:10852541; definitive (autosomal recessive, Natera)

Disease: myopathy caused by variation in FKTN
Identifier: MONDO:0700067
